# Wnt signaling pathway

Organism: Rattus norvegicus
Source: PANTHER Pathway, Enrichment Map gene sets
Note: members projected from human orthologs

Genes (210):
Ankrd6, Arid1a, Arr3, Arrb1, Arrb2, Axin1, Btrc, Cdh1, Cdh10, Cdh11, Cdh12, Cdh13, Cdh15, Cdh16, Cdh17, Cdh18, Cdh19, Cdh2, Cdh20, Cdh23, Cdh24, Cdh3, Cdh5, Cdh6, Cdh7,
Cdh8, Cdhr1, Cdhr2, Celsr1, Celsr2, Celsr3, Chd1l, Crebbp, Csnk1a1, Csnk1d, Csnk1e, Csnk1g2, Csnk1g3, Csnk2a2, Csnk2b, Ctnna1, Ctnna2, Ctnnal1, Ctnnb1, Dact1, Dvl1, Dvl3, Ep400, Fat1, Fat2,
Fat3, Fbxw11, Fstl1, Fzd1, Fzd2, Fzd4, Fzd5, Fzd6, Fzd8, Fzd9, Gna11, Gna14, Gnaq, Gnb1, Gnb2, Gnb3, Gnb4, Gng10, Gng12, Gng13, Gng3, Gng5, Gng7, Gng8, Gsk3b,
Hdac1, Hdac2, Hdac3, Hdac8, Hells, Hltf, Ino80, Itpr1, Itpr2, Itpr3, Kremen1, Lef1, Lrp5, Lrp6, Nfatc2, Nfatc3, Nfatc4, Nlk, Pcdh1, Pcdh10, Pcdh11x, Pcdh12, Pcdh18, Pcdh19, Pcdh20,
Pcdh7, Pcdh8, Pcdh9, Pcdha1, Pcdha10, Pcdha11, Pcdha12, Pcdha13, Pcdha2, Pcdha3, Pcdha5, Pcdha6, Pcdha7, Pcdha8, Pcdhac2, Pcdhb1, Pcdhb10, Pcdhb17, Pcdhb19, Pcdhb2, Pcdhb20, Pcdhb21, Pcdhb22, Pcdhb3, Pcdhb5,
Pcdhga1, Pcdhga10, Pcdhga11, Pcdhga12, Pcdhga2, Pcdhga3, Pcdhga5, Pcdhga7, Pcdhga8, Pcdhgb2, Pcdhgb7, Pcdhgc3, Plcb1, Plcb2, Plcb3, Plcb4, Ppp2ca, Ppp2cb, Ppp2r5a, Ppp2r5b, Ppp2r5c, Ppp2r5d, Ppp2r5e, Ppp3ca, Ppp3cb,
Ppp3cc, Ppp3r1, Ppp3r2, Prkca, Prkcb, Prkcd, Prkce, Prkcg, Prkch, Prkci, Prkcq, Prkcz, Pygo1, Pygo2, Sag, Siah1, Siah2, Smad1, Smad4, Smad5, Smarca1, Smarca2, Smarca4, Smarca5, Smarcal1,
Smarcb1, Smarcc1, Smarcc2, Smarcd1, Smarcd2, Smarcd3, Smarce1, Srcap, Tbl1x, Tbl1xr1, Tcf7l1, Tcf7l2, Tle1, Tle2, Tle3, Tle4, Wnt1, Wnt10a, Wnt10b, Wnt11, Wnt16, Wnt2, Wnt2b, Wnt3, Wnt3a,
Wnt4, Wnt5a, Wnt5b, Wnt6, Wnt7a, Wnt7b, Wnt8a, Wnt8b, Wnt9a, Wnt9b

Identifier: P00057
